# ARHGEF26

Organism: Homo sapiens
Source: miEAA, miRTarBase mature

microRNAs (36):
hsa-miR-122b-5p hsa-miR-301a-3p hsa-miR-1260a hsa-miR-216b-5p hsa-miR-188-3p hsa-miR-7705 hsa-miR-329-5p hsa-miR-545-5p hsa-miR-3679-3p hsa-miR-215-5p hsa-miR-19b-3p hsa-miR-3666 hsa-miR-4452 hsa-miR-3119 hsa-miR-6873-5p hsa-miR-301b-3p hsa-miR-22-3p hsa-miR-130b-3p hsa-miR-216a-5p hsa-miR-6758-5p hsa-miR-4473 hsa-miR-506-3p hsa-miR-548c-3p hsa-miR-6856-5p hsa-miR-454-3p
hsa-miR-130a-3p hsa-miR-3156-3p hsa-miR-4301 hsa-miR-4295 hsa-miR-3121-3p hsa-miR-192-5p hsa-miR-3974 hsa-miR-124-3p hsa-miR-4671-3p hsa-miR-1260b hsa-miR-19a-3p
